Transcription factor: HEYL (hes related family bHLH transcription factor with YRPW motif like)
Species: Homo sapiens
Database: ChEA3, ARCHS4 co-expression library
Content: the 300 genes whose expression follows the factor's most closely across public RNA-seq samples

Co-expressed genes (300):
VN2R17P ACTC1 CCDC3 RAPSN HMGN1P24 MYMK CHRNA1 OLFML2A MYOG CDH15 TNNT2 EDNRA PDGFRB CHRNG CAV3 PLXDC1 ZNF318 SPARC ASB5 MYBPH RASL12 MSTN NOTCH3 TNNI1 CASQ2
ADAMTS5 SGCD KCNJ8 HIGD1B HSPB3 DUXAP6 SCN5A FOXS1 PALLD ITGA1 BGN KANK2 ITGA7 HTRA3 LAMA2 DNAJB4 MYF5 LRRC17 ACTA2 ATP5PBP3 IGFBP7 OR9G4 OLFML2B PRELP DES
ARHGEF17 MUSK HSPB2 MRAS SGCA GSTT2 TPM2 HOXD8 ZNF106 OR9S24P SETD7 CALD1 CHRND SPATS2L MYH3 CDH13 MYH8 COL15A1 NES MRPS35P2 CLIC4 DMPK TSPAN9 STARD13 TRIM55
ALPK3 SYNPO2 MYL11 ANTXR1 COL4A1 JPH2 MGAT2P1 DOK7 TNS2 TNS1 EPS8 ZNF575 TAGLN RGS5 CCDC102B GJA4 VGLL2 LAMB2 ANKRD1 PDLIM3 NEXN MYO18B NID1 COX4I2 ZNF12
MXRA7 SEPTIN11 DDR2 PARVA PALM2AKAP2 TNS3 COPS7A RBM24 KLHL41 BMP1 ALG1 RFTN1 VSTM4 LMO7 GPC1 AEBP1 TNNC1 PRUNE2 DOCK6 CDH11 FNDC5 DLC1 PTPN21 CFL2 SH3PXD2A
C1QTNF5 SIX1 COL1A1 PHLDB1 RBMS3 SNAI2 MOCS1 LTBP2 LRRC32 ECM1 CYTH3 FMOD COXFA4L2 TUBB6 ACTN2 FABP3 C1QTNF1 MAP4 OSBPL6 UNC45B SSPN SRPK3 MYOZ2 THSD1 ITGA11
CASKIN2 LTBP4 POSTN STAC3 CPA2 LAMC3 ZBTB47 RERGL PRKAG3 RYR1 MEGF10 ISLR MAMDC2 FN1 SYNPO2L MFAP5 MPRIP SRL HRC DACT1 ABI3BP PCDH18 UNC5B COL4A2 MYL4
PNLIPRP1 ITPRIPL2 MSRB3 FXYD1 EFEMP2 EPAS1 FHL1 STYXL2 LHFPL6 MYL9 TBX18 MYOM3 KLF9 ADAMTS1 MACF1 MXRA8 CSDC2 ABLIM3 FSTL1 ADGRA2 GP2 PGM5 FERMT2 SSH1 ADAMTS12
NFIC PRKG1 ADAMTS2 FKBP9 COX7A1 DENND2B DAG1 SMTN VAMP5 FBN1 NGFR COL5A1 CALU COL3A1 GUCY1A2 GUCA1C HMGB1P24 TNNI3 MRC2 SEMA5A PRSS2 NFE2L1 JCAD CAV1 TEAD4
AMOTL1 NNMT HSPB7 LDB3 ELN SYNPO CDC42EP1 ITGBL1 LAMC1 SHD COL14A1 MMP11 FADS3 NUAK1 ISG20L2 PLOD1 EHD2 RPL7P3 PLAC9 GPR153 SMYD1 IP6K3 LZTS1 KLHL30 ANGPTL2
EMC10 CD101 DAAM2 CRISPLD2 NCKAP5L GGT5 JAM3 RAET1M XIRP1 MYOM2 TEAD1 COL18A1 PLA2G1B ADAMTS7 MYOM1 MCAM FITM1 PPFIBP1 COL16A1 ADCY6 NFATC4 SLC12A4 HEY2 PXDN SSC5D
CPB1 SCN4A CELA3A C1R P4HA2 COL6A1 TRPC6 CAVIN4 SRPX2 ARL2BP RPL23AP80 RHOB GLIS2 EVC CTRB1 CRIP2 CPA1 CHRNB1 HES1 CUZD1 CTRB2 FNDC1 LZTS2 MYO1B DUSP13B
